# GO0071158 positive regulation of cell cycle arrest

Organism: Rattus norvegicus
Source: miEAA, miRWalk GO mature

microRNAs (5):
rno-miR-30b-5p, rno-miR-30c-5p, rno-miR-30a-5p, rno-miR-30d-5p, rno-miR-30e-5p
